Phenotype: decreased small intestinal villus number
Species: Mus musculus
Database: Mouse Genome Informatics, Mammalian Phenotype annotations of single-gene genotypes
Description: fewer than normal numbers of the tiny hair-like projections which protrude from the inside of the small intestine and contain blood vessels that capture digested nutrients that are absorbed through the intestinal wall
Identifier: MP:0014079
Synonyms: decreased small intestinal villous number; reduced small intestinal villous number; reduced small intestinal villus number
Parent terms: is a abnormal small intestinal villus morphology

Genes whose perturbation gives this phenotype (3):
- Cftr (CF transmembrane conductance regulator): Cftr<tm3Hgu>/Cftr<tm3Hgu> PMID:8605891
- Pdgfa (platelet derived growth factor, alpha): Pdgfa<tm1Cbet>/Pdgfa<tm1Cbet> PMID:23938297
- Pdgfc (platelet-derived growth factor, C polypeptide): Pdgfc<tm1Nagy>/Pdgfc<tm1Nagy> PMID:23938297
